Organism: Homo sapiens
Source: miEAA, miRTarBase mature

microRNAs (59):
hsa-miR-126-5p hsa-miR-1284 hsa-miR-186-5p hsa-miR-3117-5p hsa-miR-3190-5p hsa-miR-329-5p hsa-miR-3613-3p hsa-miR-3672 hsa-miR-377-5p hsa-miR-3923 hsa-miR-3926 hsa-miR-4477a hsa-miR-4704-5p hsa-miR-4786-5p hsa-miR-548a-5p hsa-miR-548ab hsa-miR-548ad-5p hsa-miR-548ae-3p hsa-miR-548ae-5p hsa-miR-548ag hsa-miR-548ah-3p hsa-miR-548ai hsa-miR-548aj-3p hsa-miR-548ak hsa-miR-548am-3p
hsa-miR-548am-5p hsa-miR-548ap-5p hsa-miR-548aq-3p hsa-miR-548aq-5p hsa-miR-548ar-5p hsa-miR-548as-5p hsa-miR-548au-5p hsa-miR-548ay-5p hsa-miR-548b-5p hsa-miR-548ba hsa-miR-548bb-5p hsa-miR-548c-5p hsa-miR-548d-5p hsa-miR-548h-5p hsa-miR-548i hsa-miR-548j-3p hsa-miR-548j-5p hsa-miR-548o-5p hsa-miR-548s hsa-miR-548w hsa-miR-548x-3p hsa-miR-548y hsa-miR-5582-3p hsa-miR-559 hsa-miR-570-5p
hsa-miR-6086 hsa-miR-628-3p hsa-miR-655-5p hsa-miR-6777-3p hsa-miR-6849-3p hsa-miR-6864-3p hsa-miR-769-5p hsa-miR-8063 hsa-miR-944

microRNA set: CRNKL1
